mannosyltransferase activity
Nakaseomyces glabratus CBS 138, Gene Ontology annotations

Catalysis of the transfer of a mannosyl group to an acceptor molecule, typically another carbohydrate or a lipid.

Identifier: GO:0000030
Parent terms: is a hexosyltransferase activity
Child terms with annotated genes: alpha-1,6-mannosyltransferase activity (1); GPI mannosyltransferase activity (3); alpha-1,4-mannosyltransferase activity (1)
Aspect: molecular function
Evidence codes: IEA electronic annotation

Genes annotated directly: enables, IEA (23):
- ANP1 (Anp1p)
- BMT1 (BMT1)
- BMT2
- BMT3 (BMT3)
- BMT4 (BMT4)
- BMT5
- BMT6
- BMT7 (BMT7)
- CAGL0A04587g
- CAGL0B04565g
- CAGL0F00759g
- CAGL0K00979g
- CAGL0K12342g
- CAGL0L07172g
- CAGL0L07216g
- CAGL0L12804g
- CAGL0M00220g
- CAGL0M05489g
- CAGL0M06787g
- CAGL0M07381g
- KRE2 (alpha-1,2-mannosyltransferase KRE2)
- OCH1 (initiation-specific alpha-1,6-mannosyltransferase)
- PMT2 (dolichyl-phosphate-mannose-protein mannosyltransferase PMT2)

Further genes annotated to more specific terms (3):
CAGL0C04235g, GPI14, PBN1
